Organism: Drosophila melanogaster
Source: FlyBase gene groups

Abcf atp-binding cassette transporter subfamily (ABCF) (3):
CG1703 CG9281 CG9330

Abce atp-binding cassette transporter subfamily (ABCE) (1):
- pix (pixie)

Gene group: Atp-binding cassette transporter-like - non-transporting (ABC-NT)
Identifier: FBgg0000542
Parent terms: subgroup of Atpases (ATPASE); subgroup of Atp-binding cassette transporter-like (ABC-TL)
Child terms with annotated genes: Abcf atp-binding cassette transporter subfamily (ABCF) (3); Abce atp-binding cassette transporter subfamily (ABCE) (1)
